Gene set: lumbar vertebral transformation
Species: Mus musculus (genes given as human orthologs)
Database: Harmonizome dataset MPO Gene-Phenotype Associations
Description: homeotic transformation of any lumbar vertebrae to adopt the fate of another vertebrae (Mammalian Phenotype Ontology, MP_0004616)
Link: http://www.informatics.jax.org/searches/Phat.cgi?id=MP:0004616
Set type: phenotype
Association: gene-phenotype associations from phenotyping studies of knockout mice
Measurement: association by various assays depending on phenotype

Genes (39):
- TERT (telomerase reverse transcriptase)
- SF3B1 (splicing factor 3b subunit 1)
- RPL38 (ribosomal protein L38)
- HOXC9 (homeobox C9)
- E2F6 (E2F transcription factor 6)
- PHC2 (polyhomeotic homolog 2)
- DNMT3B (DNA methyltransferase 3 beta)
- HOXC8 (homeobox C8)
- PGAP1 (post-GPI attachment to proteins inositol deacylase 1)
- KMT2A (lysine methyltransferase 2A)
- PCGF2 (polycomb group ring finger 2)
- TASP1 (taspase 1)
- TAPT1 (transmembrane anterior posterior transformation 1)
- WNT3A (Wnt family member 3A)
- SUZ12 (SUZ12 polycomb repressive complex 2 subunit)
- RPS7 (ribosomal protein S7)
- CBX5 (chromobox 5)
- PNN (pinin, desmosome associated protein)
- GDF11 (growth differentiation factor 11)
- PSIP1 (PC4 and SRSF1 interacting protein 1)
- HOXA9 (homeobox A9)
- HOXA5 (homeobox A5)
- PHC1 (polyhomeotic homolog 1)
- HOXC10 (homeobox C10)
- NDRG2 (NDRG family member 2)
- HOXD9 (homeobox D9)
- MTF2 (metal response element binding transcription factor 2)
- NACC1 (nucleus accumbens associated 1)
- ACVR2B (activin A receptor type 2B)
- ZBTB16 (zinc finger and BTB domain containing 16)
- ESCO1 (establishment of sister chromatid cohesion N-acetyltransferase 1)
- HOXA10 (homeobox A10)
- COMMD3-BMI1 (COMMD3-BMI1 readthrough)
- FGFR1 (fibroblast growth factor receptor 1)
- ASXL2 (ASXL transcriptional regulator 2)
- SLC44A5 (solute carrier family 44 member 5)
- RARA (retinoic acid receptor alpha)
- KAT2A (lysine acetyltransferase 2A)
- HOXD8 (homeobox D8)
